Disease: lissencephaly
Species: Drosophila melanogaster
Database: Alliance of Genome Resources disease annotations
Description: A congenital nervous system abnormality characterized by the absence of folds in the cerebral cortex and caused_by defective neuronal migration during the 12th to 24th weeks of gestation.
Identifier: DOID:0050453
Synonyms: agyria; broad gyri of cerebrum; ILS; large gyri of cerebrum; lissencephalia; Lissencephalies
Parent terms: is a congenital nervous system abnormality; is a Malformations of Cortical Development, Group II
Child terms with annotated genes: Baraitser-Winter syndrome (7); Miller-Dieker lissencephaly syndrome (4); primary ciliary dyskinesia 47 and lissencephaly (1); complex cortical dysplasia with other brain malformations 15 (2); lissencephaly 9 with complex brainstem malformation (1); lissencephaly 7 with cerebellar hypoplasia (2); lissencephaly 3 (4); lissencephaly 8 (1); microlissencephaly (6); lissencephaly 1 (1); X-linked lissencephaly 2 (2); X-linked lissencephaly 1 (1); Cobblestone Lissencephaly (7)
Evidence codes: IEA electronic annotation

Associated genes (19):
- al (aristaless): implicated via orthology, IEA based on Arx (Mmu)
- alphaTub67C (alpha-Tubulin at 67C): implicated via orthology, IEA based on TUB1 (Sce)
- alphaTub84B (alpha-Tubulin at 84B): implicated via orthology, IEA based on TUB1 (Sce), TUB3 (Sce), TUBA1A (Hsa), Tuba1a (Mmu)
- alphaTub84D (alpha-Tubulin at 84D): implicated via orthology, IEA based on TUB1 (Sce), TUB3 (Sce), TUBA1A (Hsa), Tuba1a (Mmu)
- alphaTub85E (alpha-Tubulin at 85E): implicated via orthology, IEA based on TUB1 (Sce), TUB3 (Sce), Tuba1a (Mmu)
- Cdk5 (Cyclin-dependent kinase 5): implicated via orthology, IEA based on PHO85 (Sce), cdk-5 (Cel)
- Cdk5alpha (Cdk5 activator-like protein): implicated via orthology, IEA based on cdka-1 (Cel)
- CG17528 (uncharacterized protein): implicated via orthology, IEA based on DCX (Hsa), Dcx (Mmu)
- Dg (Dystroglycan): implicated, CEA (P{UAS-Dg.Y}unspecified) PMID:25232965 | implicated via orthology, IEA based on Dag1 (Mmu)
- Dhc64C (Dynein heavy chain 64C): implicated via orthology, IEA based on DYN1 (Sce), dhc-1 (Cel)
- Eip63E (Ecdysone-induced protein 63E): implicated via orthology, IEA based on PHO85 (Sce)
- hbn (homeobrain): implicated via orthology, IEA based on Arx (Mmu)
- l(2)05287 (lethal (2) 05287): implicated via orthology, IEA based on NAN1 (Sce)
- Lis-1 (Lissencephaly-1): implicated via orthology, IEA based on PAFAH1B1 (Hsa); IEA based on PAC1 (Sce), Pafah1b1 (Mmu), lis-1 (Cel)
- Nos (Nitric oxide synthase): implicated, CEA (Nos<Δ15>) PMID:25232965
- nudC (nudC): implicated via orthology, IEA based on nud-1 (Cel)
- nudE (nudE): implicated via orthology, IEA based on nud-2 (Cel)
- rt (rotated abdomen): implicated via orthology, IEA based on POMT1 (Hsa)
- tw (twisted): implicated via orthology, IEA based on POMT2 (Hsa)

Further genes annotated to more specific terms (20):
Grip84, Act87E, kat80, CG3253, Arp53D, Act42A, CG15483, Act57B, shot, p53, Mnt, 14-3-3epsilon, Act79B, Act5C, t-Grip84, CG15651, Tmtc3, Act88F, Gmppb, Dph1
